Fgf13
Mus musculus, miEAA, miRTarBase mature

microRNAs (6):
mmu-miR-185-5p mmu-miR-1943-5p mmu-miR-3065-5p mmu-miR-3473a mmu-miR-425-5p mmu-miR-882
